microRNA set: sphingosine-1-phosphate receptor activity (GO:0038036)
Species: Homo sapiens
Database: miEAA, GO Annotations indirect mature

microRNAs (124):
hsa-miR-10a-5p, hsa-miR-10b-5p, hsa-miR-1236-3p, hsa-miR-124-3p, hsa-miR-125b-1-3p, hsa-miR-125b-5p, hsa-miR-1273h-5p, hsa-miR-128-3p, hsa-miR-1285-3p, hsa-miR-130a-3p, hsa-miR-130b-3p, hsa-miR-148a-3p, hsa-miR-148b-3p, hsa-miR-149-3p, hsa-miR-149-5p, hsa-miR-150-5p, hsa-miR-152-3p, hsa-miR-155-5p, hsa-miR-198, hsa-miR-19a-3p, hsa-miR-19b-3p, hsa-miR-208a-5p, hsa-miR-208b-5p, hsa-miR-2116-3p, hsa-miR-216a-3p,
hsa-miR-24-3p, hsa-miR-301a-3p, hsa-miR-301b-3p, hsa-miR-30b-3p, hsa-miR-30c-1-3p, hsa-miR-30c-2-3p, hsa-miR-3122, hsa-miR-3177-3p, hsa-miR-3185, hsa-miR-3187-5p, hsa-miR-3190-5p, hsa-miR-339-5p, hsa-miR-3606-5p, hsa-miR-3613-3p, hsa-miR-363-3p, hsa-miR-3666, hsa-miR-3675-3p, hsa-miR-3681-3p, hsa-miR-3689a-3p, hsa-miR-3689b-3p, hsa-miR-3689c, hsa-miR-3714, hsa-miR-371a-5p, hsa-miR-371b-5p, hsa-miR-372-5p,
hsa-miR-373-5p, hsa-miR-3913-5p, hsa-miR-3926, hsa-miR-3927-5p, hsa-miR-4252, hsa-miR-4295, hsa-miR-4421, hsa-miR-4433a-3p, hsa-miR-4493, hsa-miR-450a-1-3p, hsa-miR-4519, hsa-miR-454-3p, hsa-miR-4635, hsa-miR-4683, hsa-miR-4684-5p, hsa-miR-4691-5p, hsa-miR-4713-5p, hsa-miR-4728-5p, hsa-miR-4767, hsa-miR-4768-3p, hsa-miR-4786-5p, hsa-miR-4793-3p, hsa-miR-483-3p, hsa-miR-484, hsa-miR-488-3p,
hsa-miR-506-3p, hsa-miR-508-5p, hsa-miR-5189-5p, hsa-miR-5193, hsa-miR-532-3p, hsa-miR-548c-3p, hsa-miR-548s, hsa-miR-5693, hsa-miR-5699-3p, hsa-miR-593-3p, hsa-miR-6073, hsa-miR-6089, hsa-miR-612, hsa-miR-616-5p, hsa-miR-6502-3p, hsa-miR-6512-3p, hsa-miR-6513-5p, hsa-miR-659-3p, hsa-miR-660-3p, hsa-miR-661, hsa-miR-665, hsa-miR-6720-5p, hsa-miR-6721-5p, hsa-miR-6732-3p, hsa-miR-6749-3p,
hsa-miR-6779-5p, hsa-miR-6780a-5p, hsa-miR-6785-5p, hsa-miR-6788-5p, hsa-miR-6792-3p, hsa-miR-6794-3p, hsa-miR-6799-5p, hsa-miR-6807-5p, hsa-miR-6818-3p, hsa-miR-6845-3p, hsa-miR-6849-3p, hsa-miR-6860, hsa-miR-6881-3p, hsa-miR-6883-5p, hsa-miR-6888-5p, hsa-miR-6895-3p, hsa-miR-7106-5p, hsa-miR-766-3p, hsa-miR-769-5p, hsa-miR-7703, hsa-miR-7977, hsa-miR-877-3p, hsa-miR-887-5p, hsa-miR-939-3p
